# cystinuria

Organism: Homo sapiens
Source: Alliance of Genome Resources disease annotations
Evidence codes: IAGP association of genotype and phenotype; IEA electronic annotation

An amino acid metabolic disorder that involves the formation of cystine stones in the kidneys, ureter, and bladder.

Associated genes (2):
- SLC3A1 (solute carrier family 3 member 1): implicated via orthology, IEA based on Slc3a1 (Mmu) | implicated, IAGP PMID:8054986; IAGP
- SLC7A9 (solute carrier family 7 member 9): implicated via orthology, IEA based on Slc7a9 (Mmu) | implicated, IAGP PMID:10471498; IAGP

Further genes annotated to more specific terms (1):
CAMKMT

Identifier: DOID:9266
Synonyms: CSNU; CSNU1; CSNU3; cystinurias; SLC3A1-RELATED CONDITION
Parent terms: is a urolithiasis; is a ureteral disease; is a bladder disease; is a Renal Aminoacidurias; is a amino acid metabolic disorder
Child terms with annotated genes: hypotonia-cystinuria syndrome (1)
